Organism: Homo sapiens
Source: Harmonizome dataset HPO Gene-Disease Associations
Set type: phenotype
Association: gene-phenotype associations by mapping disease genes to disease phenotypes
Measurement: association by data aggregation

Genes (35):
- PEX16 (peroxisomal biogenesis factor 16)
- OFD1 (OFD1 centriole and centriolar satellite protein)
- PEX26 (peroxisomal biogenesis factor 26)
- PEX5 (peroxisomal biogenesis factor 5)
- BRAF (B-Raf proto-oncogene, serine/threonine kinase)
- TRIP11 (thyroid hormone receptor interactor 11)
- PEX14 (peroxisomal biogenesis factor 14)
- PEX19 (peroxisomal biogenesis factor 19)
- KAT6B (lysine acetyltransferase 6B)
- HRAS (HRas proto-oncogene, GTPase)
- GATA1 (GATA binding protein 1)
- COL2A1 (collagen type II alpha 1 chain)
- INSR (insulin receptor)
- PEX10 (peroxisomal biogenesis factor 10)
- PEX1 (peroxisomal biogenesis factor 1)
- PEX13 (peroxisomal biogenesis factor 13)
- SETBP1 (SET binding protein 1)
- UBA1 (ubiquitin like modifier activating enzyme 1)
- SLC26A2 (solute carrier family 26 member 2)
- KRAS (KRas proto-oncogene, GTPase)
- RNU4ATAC (RNA, U4atac small nuclear)
- PEX2 (peroxisomal biogenesis factor 2)
- EFNB1 (ephrin B1)
- PEX3 (peroxisomal biogenesis factor 3)
- PEX11B (peroxisomal biogenesis factor 11 beta)
- PEX6 (peroxisomal biogenesis factor 6)
- EPHX1 (epoxide hydrolase 1)
- PEX12 (peroxisomal biogenesis factor 12)
- NRAS (NRAS proto-oncogene, GTPase)
- SOS1 (SOS Ras/Rac guanine nucleotide exchange factor 1)
- RAF1 (Raf-1 proto-oncogene, serine/threonine kinase)
- ABCC6 (ATP binding cassette subfamily C member 6)
- RIT1 (Ras like without CAAX 1)
- A2ML1 (alpha-2-macroglobulin like 1)
- PTPN11 (protein tyrosine phosphatase non-receptor type 11)

Gene set: thickened nuchal skin fold
A thickening of the skin thickness in the posterior aspect of the fetal neck. A nuchal fold measurement is obtained in a transverse section of the fetal head at the level of the cavum septum pellucidum and thalami, angled posteriorly to include the cerebellum. The measurement is taken from the outer edge of the occiput bone to the outer skin limit directly in the midline. A measurement 6 mm or more is considered significant between 18 and 24 weeks and a measurement of 5 mm or more is considered significant at 16 to 18 weeks (pmid:16100637). (Human Phenotype Ontology, HP_0000474)
Link: http://compbio.charite.de/hpoweb/showterm?id=HP:0000474
